# POU5F1 (POU class 5 homeobox 1) (part 7 of 9)

Organism: Homo sapiens
Source: GTRD 20.06
Method: at least one ChIP-seq meta-cluster of the factor in the promoter, -1000 to +100 bp from the transcription start site

Bound genes, continued:
SUGP2 CAMTA1-AS3 CAPN1-AS1 MIR4672 S100A4 ENSG00000261761 ZNF516 TICAM2 LINC02870 VPS26C ALX1 ATXN2 LOC105372061 NEIL2 RNU6-947P GPR199P AL139035.1 ENSG00000251682 KIF23-AS1 PIK3C2B NMB ENSG00000229400 RNF39 MFSD6L RINT1
UGGT2 LINC01960 NCOR2 AC018767.1 SNORD116-15 MAN2A1 CLEC20A NAA50P2 SCRG1 AC021491.1 ENSG00000253966 CCDC140 AC106037.2 ENSG00000237350 AC011466.1 ATF2 UNC13D MCRIP2 LINC01549 CELA1 ZHX1-C8orf76 AC019257.2 MYH2 AC009686.1 LMO2
AL136980.1 CCND3 LOC100422024 NPFFR2 NUP35 MINDY3 CDC42EP3 SEMA5B ZDHHC20 ENSG00000269590 BNIP3P14 OTUB1 SPOCK3 PIK3R1 MIR4256 KRT10-AS1 SDCBP2 TBC1D31 ENSG00000283430 MCOLN3 GFRA4 PLEKHD1 LOC124900370 GPRIN2 SLC9A3P2
AL590648.2 VARS2 EGR2 LIAT1 ZAR1L PRELID3A TRIB3 NOL11 RPAIN HINFP ENSG00000232202 ENSG00000267173 TTF1 GARIN5A RN7SL65P ADORA2A LOC124905171 PKP3 ESRRG ITGA6 ENSG00000236519 ENSG00000217825 ENSG00000233830 TFB2M VAV3
RNU6-374P ATAD5 BMF ZNF227 BCYRN1 GOSR1 GINM1 SLC26A1 SLC25A6 LINC00943 SERGEF MIR6068 RTL9 AC020658.5 ENSG00000213999 OPA1 C2CD2L PDCD2 ZNF775-AS1 PROKR1 LCP2 ZNF280D TRPM1 ACYP1 RNU6-444P
ACVR1C RNU7-27P PHKB XKRX GFY LAGE3 PKIA AC137834.2 TEX9 ENSG00000262583 FZD2 AL161785.3 ZC3H12D CHAT AKR1C7P NOP53 CCS RN7SL826P ENSG00000259285 EVX1 BRINP3 ENSG00000271784 OR52U1P FZD5 TMEM214
ENSG00000253483 PODXL CENPS SHLD3 AC087276.2 CCDC126 AL592431.1 ENSG00000253125 GLMP ENSG00000243095 AC026471.1 GCKR AC005225.2 NR6A1 LINC02396 TERT FHL2 SLC25A51 LEPROT PCBP2 MFF CLDN10 FBXL18 INAFM1 ENSG00000198211
ENSG00000234678 DNMBP MDFI ENSG00000232480 LOC101928532 ENSG00000233162 EIF5 GFI1B MRPL30 C1orf159 MFAP4 SLC39A13-AS1 SLC9A5 RNU6-750P HSP90B3P PIGN ENSG00000260726 ZNF611 MPP4 ENSG00000283052 AP002383.2 MON1B SURF1 SLC44A4 AC005014.2
CNN3 KIAA1191P2 SMYD3-AS1 ENSG00000261472 ENSG00000267282 AC004691.1 LRRC45 SAMM50 STX1A SNRNP70 ZNF146 RPL12P26 MLEC ADD1 CHRM1-AS1 AASDH ENSG00000272662 CORO1A ZBTB1 ZNF37BP ENSG00000264914 IGHV4-30-2 RFX7 BRCA1 RFX5-AS1
B4GALT1-AS1 CDH3-AS1 SAAL1 ARHGEF37 HEBP2 ENSG00000237361 HPN-AS1 ORC6 DPYD AL162253.1 FTO PHYHIP ENSG00000239924 H2BC14 KCTD17 ENSG00000273046 ASPHD2 PRDM14 AC113139.1 PKHD1-AS1 RIDAP1 TMEM158 PCOLCE-AS1 WDR70 MRPS17
HAND2-AS1 DUSP7 FGF12 KCNA4 ENSG00000279354 ARL11 EN2-DT KRT23 EIF3B BUD13-DT CCK MIR190B DNPEP-AS1 SVIL-AS1 SCRN3 ENSG00000214796 RPL7AP73 ENSG00000268751 AC092468.1 RNVU1-27 CRYBG3 RPL5P2 TRMO LIX1L-AS1 MED31
AC004830.2 PRTG RAD9A TFCP2 GCOM1 COX5A ENSG00000235997 POLR1F KLC2 RN7SKP172 ENSG00000226161 MIR6760 RHOBTB2-AS1 ENSG00000279971 DYNLRB2 VRK1 ENSG00000230124 SYN2 LINC01964 AC104135.1 AC009133.4 LRCH2 RILPL1 CLSPN RN7SL563P
SPATA3 PLG PARD3 ENSG00000234457 SPC24 NDUFV3 MED24 COLGALT1 AL356017.1 AMER3 SNORC CETN1 MTMR9LP RNU6-504P FASTKD1 ZNF542P CCDC144NL IFRD1 ENSG00000258411 RN7SL390P BORCS5 MORN3 OR52B3P EFNB3 VGLL4
TRIM33 EIF5A ENSG00000223774 ENSG00000272078 MIR210HG EXOC2 RNA5SP37 AC073288.1 AP003419.2 TUBG1 RPS3AP34 AL359195.1 ATP1A1-AS1 FBXO39 AC007686.3 MYZAP CAMK2G CTSL GATD1-DT LOC101927825 BMP2 DDX25 ERH RASL12 F12
ZCWPW2 MVD AC016405.2 C18orf32 PNMA1 LHX2 MIR4659B PUF60 SART3 LGR5 NELFCD VPS29 RMDN3 RABGEF1P2 AC024575.1 HELB CDC42EP4 AC091705.1 MUC17 AC007938.3 ENSG00000235088 TRIM60 WNT1 EPAS1 RTN1
DCUN1D5 ARHGAP29-AS1 ZNF518B LOC124904542 ALDH8A1 TMED2 RPL23AP7 RNU6-517P ENSG00000258463 ENSG00000203497 ZNF318 FAM187A ZNF256 PPP1R12B RPL34P9 ZNF551 MAPK6-DT SLC22A23 CTDSPL2 IFT122 CLUH MMP28 LOC124904642 REM2 LDLRAD4-AS3
ENSG00000267750 ENSG00000271365 VCAN SNX31 BTN3A1 ENSG00000258963 BLOC1S1 CORO1B ITPRID2 AL358473.1 LOC105373346 IRAG2 LOC102723324 EPS8L1 SELENOS GAL3ST1 ENSG00000267001 ENSG00000260289 ALDH3B1 ENSG00000251234 SLC4A11 SLITRK2 ENSG00000255035 LINC02470 ENO3
KIF20A RNU6-1274P GIHCG AC006141.1 CNOT6L FUNDC2 ENSG00000175170 NRDE2 INIP RNU1-136P ROSSALIND PRANCR ORAI3 DMPK SCAT2 EPHA7 INPP5B RPSA AC004825.2 AL162386.2 AHI1-DT CFAP157 ENSG00000248491 ENSG00000225552 TNFRSF10C
LOC124902571 USP8 TIA1 RBMX2P1 ENSG00000254120 GGCT ENSG00000256100 MICAL2 SIK3 ARMC2 ENSG00000267561 AFF4 WHR1 WDR53 PDE11A-AS1 ZNF527 LINC00616 LINC02845 GOLGA1 LZTFL1 CAMK1D ALG13 ENSG00000249141 ENSG00000229919 MAGI3
RNU7-96P ENSG00000277108 BOLA3 SP9 ACSF2 ZNF271P POLRMT AL592494.2 PRKD2 MAP3K13 DCTN6-DT MAGEL2 TDRKH AC097641.2 LOC105373496 HKDC1 AC024603.1 MIR5682 MCAT AC117465.1 CDC34 MAP4K3-DT MTCYBP28 DCDC2 AC104389.5
ENSG00000163156 PCDHA9 ZMYND15 ASCL1 PJA2 DERL3 GPCPD1 DDIT4-AS1 DEGS2 CFAP418-AS1 CHURC1 FZD9 KIF2C LINC03078 RELL1 CATSPERB DRC11 NDRG3 ENSG00000268643 PCDHGB9P CCT6P3 KBTBD4 RMI1 FBXO3 EZR-AS1
MIR4718 DMAC2 POLD4 BEGAIN SRP14 RN7SL1 ENSG00000261226 PKD1-AS1 ANKRD45 SV2B ENTPD3-AS1 COPE UBE2F ZNF786 ABCA5 GMEB2 H2AZP7 ENSG00000245322 AL138831.1 ZNF747-DT APCDD1 MIR4258 ULBP2 PPP1R36 RELL2
LRIF1 FAM86JP ENSG00000237301 MPP2 AL023881.1 TMEM185A SPCS2 ENSG00000235432 CKLF FAM86B1 RAB30 DNAJA2-DT DCAF13 LMO4 CPA1 RASEF KIAA1217 ZKSCAN7 MINCR GDPGP1 NFS1 PLD6 LOC100129434 TEX30 ENSG00000267713
SLC25A28 WAS EML3 GOSR2 AP001469.2 TRAPPC2 ACTL6B ENSG00000225858 GFM1 MAP2K6 LCA5L ANKFY1 AL645608.8 AL357315.1 ABHD2 LAMC1 WBP1 ENSG00000259164 ENSG00000253665 ENSG00000187762 GPR62 ZNF396 LINC02461 MACROD2 LINC02321
MIR1289-2 MIR2355 TAF7 AP1G2 UMODL1 ENSG00000227537 SETX FASTKD4 NUTM2B-AS1 CLSTN3 JARID2 LOC105369728 ENSG00000225427 SENP2 ZNRF2 LINC01322 RPL21P120 ENSG00000177822 RPL7P28 CRISPLD1 ENSG00000236617 AC016257.1 RNU6-268P CR2 MED9
ENSG00000282870 AL353780.1 RNPEPL1 ENSG00000235032 ENSG00000234354 ENSG00000256164 FBXL16 LYSMD3 LOC100422493 ENSG00000236378 ABCG4 AP000640.1 IRF9 PPRC1 RAD51AP2 ENSG00000224311 LOC100128770 ENSG00000205971 BYSL DNAJC14 RCN1 AC090246.1 LINC03021 ANKRD17 ZDHHC1
COL27A1 NDUFAF8 AL354811.1 CCDC88C-DT SOS2 RNU6-193P C19orf85 ENSG00000240216 VGLL3 RANGRF CROCC2 MRFAP1L2 ENSG00000267952 BFAR CUEDC2 KDM5B LOC100419562 MEI1 RNU5A-8P HACD4 AC087623.2 FAM74A3 ATG9B ENSG00000262920 IGF1R
TEKTL1 AL137078.2 RN7SL303P MRPL50 PABPN1 ENSG00000201510 ZNF84 ENSG00000275800 TM9SF3 ACADL CAGE1 AKR7A3 ENSG00000151327 GPR75-ASB3 RNU7-41P AP1M1 ENSG00000259342 LINC01465 LRRC10B GALK2 CARMIL3 DDX21 AC025271.4 CYSTM1 MIR5700
PKM SSRP1 HDGF CCDC40 ENSG00000239443 AAMP TMEM43 PCSK4 AC106870.1 TMED7-TICAM2 TAOK3 AL390816.2 FERMT1 GALM FAM76A EPHA2 SLC8A1 ENSG00000261348 AC068672.1 ENSG00000279140 RN7SL181P DRC2 JMJD4 ENSG00000259300 SLC2A8
ELOBP2 ST20-MTHFS EHBP1L1 CTBP1-DT SHISA7 N4BP2L2 ZNF600 AC005841.1 AL355310.3 DDIAS MCM4 MICU1 HIGD2B ENSG00000237180 TPD52L2 ATXN2L LINC01956 IFNW1 ENSG00000246448 VPS26BP1 TYSND1 SUPT3H UBTD1 ENSG00000270929 FITM2
RASIP1 ZNF646 AC131212.1 LIMD1 DCX SHMT1 ENSG00000253633 CTNNBIP1 HTR1E ABCB4 CCNE1 EIF4EBP1 ZBTB40 CDH23 LAMTOR2 AC016737.2 EIF3LP1 H2AC21 DHDH ENSG00000230438 RET ENSG00000234025 KCTD19 MAST3 GRIA1
ENSG00000229462 ENSG00000228438 ENSG00000229360 YBX3 KDELR2 CLDN25 ENSG00000279393 VPS33B TACR1-AS1 SMIM30 AL022313.2 MS4A6A NAIF1 RHPN2 SYT6 CFAP58 BCL2L1 UBA3 ATG4A DOC2B NKX2-4 SNHG10 AP003355.2 XPC MINDY2-DT
RPS17 TWIST1 RPL17P34 RNU6-845P ZNF251 MEAK7 CATSPER2P2 ENSG00000254929 AC087289.2 GDF1 LHCGR ENSG00000224318 NDUFC2 GRWD1 PLGRKT ENSG00000216775 AC016383.1 ENSG00000236442 SNX27 NUDT16L1 ENSG00000254265 AC012574.1 TOLLIP RUNX1T1 MIR3143
ENSG00000258677 LINC00466 RPSAP15 PTDSS1 AC090229.1 NSMCE2 ACTN2 ENSG00000225112 ZNF804A GGN PTGER4 EEPD1 SAMHD1 TBCC KLK15 ENSG00000261549 POMK CREBZF AC027644.3 HSPB8 AP001160.3 SIRT3 TRAJ3 C7orf33 ENSG00000258809
ZNF565 LINC00578 MMGT1 RPS5 ACACA IPO9-AS1 TMEM9 ENSG00000231331 CES2 KCNMB4 ATP6V1C2 CCDC38 SHF RNU7-1 AC091932.1 RBM12B ANKRD28 COLEC12 PGBD2 DNAJC9 AC006213.2 UAP1L1 ENSG00000279957 ENSG00000269921 PRLR
GCNT2 AC009446.1 CNTNAP3B FAM219A LOC100996660 PITPNA RNF144A ENSG00000257070 SNAPC2 RNU6-1228P COL8A1 HOXC8 ENSG00000238262 ZNF264 BTG2-DT TAS2R3 KRTAP17-1 ENSG00000267599 VAPB HOXA4 BET1 LAMP5-AS1 AC090358.1 AC009054.1 PLPP4
TMEM14C ENSG00000257953 AC079834.2 DMAP1 ENSG00000265818 AL137224.1 UBAP2 RAD18 CACNB3 RN7SL88P MYRIP AC004982.1 MIR7-2 AL357127.1 SCARF2 CSGALNACT2 ACTR3B LINC01467 RIMS1 ENSG00000219604 MIR548F1 NGRN CBLB LRIG3 LINC03126
BMAL2 RRN3P1 RNA5SP525 LOC124900892 FSTL5-AS1 MIXL1 ENSG00000179038 VN1R38P FADS1 TBC1D10A MAP3K5 HSPB9 AC023403.1 LINC01846 BAG4 TATDN2 ENSG00000253362 SNCB ZFP91P1 PITHD1 PSMG2 AC008115.1 LINC01416 RAB40C RNA5SP304
ATP6V0A1 DEFB109F ENSG00000230910 HIBCH RBFOX3 APOH AK3 ENSG00000255149 ENSG00000254733 KDM8 PELI3 PKNOX2-DT LINC01609 SPTSSB PCMTD1 AC090630.1 FAM86MP ENSG00000278880 FOXA2 TRGV1 IL12A-AS1 CACNB4 FBXO41 TTLL6 TXNDC12
AC009119.2 ENSG00000270160 TMEM161B-DT DAB2IP RNF113A IFT70A GLUD1P2 CTSL3P ENSG00000259338 EDNRA CLDND2 SERPINB10 TIRAP NME7 NPAS1 TRMT2A AC010745.2 CD163L1 RASGRP1 PANX1 ANAPC16 NAALAD2 ENSG00000267417 PIANP PNRC1-DT
RAB24 ENSG00000283554 ENSG00000276828 ENSG00000281760 DGCR2 LXN AL355303.1 PIK3CD-AS1 DSCAM AL008638.4 ENSG00000258325 RNA5SP501 INPP5A GLO1 VPS51 AP001432.1 XIAPP3 ENSG00000256346 COX7BP4 GREM1-AS1 AC009411.1 ENSG00000279956 SETD1A ENSG00000256407 TRAF4
STK17B HSD3B7 ENSG00000232627 PKP1 SERPINB1 RMP64 TSEN34 ENSG00000236818 CUL9 NR0B1 AP000355.1 UCKL1 KCNJ11 LOC105377603 GIGYF2 AC135050.5 PYGL AL691482.3 SATB1 MAN1B1 MCU RN7SL52P NEIL3 ENSG00000250853 ENSG00000224680
MIR885 LRRC38 KHDC1-AS1 AVIL AC008735.1 ENSG00000264300 AC135050.3 MTND2P4 ARFGEF3 RPL12P12 GNG2 AC074212.1 MIR4527 FBLN7 GSE1-AS1 ENSG00000227994 CARMIL1 NCOA6 ENSG00000226553 TTC14-DT CCDC92B PRKCQ-AS1 AC022098.2 TBXA2R LOC100507250
NUCB1 ENSG00000255326 LOC102724159 TARDBP ENSG00000282501 SRSF9 ENSG00000273269 ENSG00000249360 RASA3 AC012506.2 KCNG1 ENSG00000275381 ENSG00000264058 COL5A3 POLR3C MIR22HG AC026470.2 ZMYM3 ELL IP6K2 NRAP BICDL2 VANGL2 MITD1 TASOR2
RN7SL703P ENSG00000243491 CISD3 CACYBPP3 AL161668.1 ZFTA RRAS2 PCK2 RUVBL1-AS1 MYCL MRPL9 WDR72 SRP19 GTF2F2 ENSG00000283143 BLOC1S6 SNORD116-8 TBC1D23 MEGF9 MYH15 MYO1C ENSG00000281501 RNU6-1105P SCN4A Z93930.3
ESRP2 NAV3 TM9SF1 HACD1 HMX3 ENSG00000237691 ENSG00000236269 MCM3AP LINC00670 ENSG00000274647 MCOLN2 IGKC ENSG00000279422 USP12 MFHAS1 ENSG00000254618 MEST FA2H HSD17B6 RMI2 MUTYH ENSG00000167807 TFIP11-DT CCDC87 ENSG00000183688
NAALADL1 GYG2 SSTR4 CCZ1P1 CHST15 PSMB8-AS1 CPVL ALS2CL CTNNA1 MRAS AEN ENSG00000267239 ZNF430 AC097716.1 PEDS1-UBE2V1 ENSG00000249378 POLR2K C1QL3 PPM1G AC023830.3 LRRFIP1 SLC30A3 TRNP1 AC099567.1 ZNF484
ALPP DYNLT2B NUAK1 CYP24A1 MRPL1 EIF3M ZNF710 ENSG00000216439 RARA RNF166 EDIL3 MROH5 MIR3974 ENSG00000229947 SNHG29 CC2D2B ENSG00000228466 IER5 PARP15 ENSG00000253320 ENSG00000261420 FLNC-AS1 ENSG00000230140 XKR6 SYCN
LOC100420802 GBX2 ZNF616 PGF ARHGAP31 ENSG00000264834 SPINT1 ZNF354C BNC2 RN7SL2 AC010997.5 NUDCD3 FAM193A MARK2P19 ENSG00000279939 ENSG00000271889 LINC02995 SCN8A IFI44L PPM1F ENSG00000234026 ZNF860 LINC01011 MORN2 LINC01381
BORCS8 PIP4P2 ENSG00000279708 LINC02055 ERCC6L2 ENSG00000225194 BEND7 IRF2 ENSG00000230641 ENSG00000267552 PLD1 STRBP TAF3 DOK7 ZCCHC17 DCAF7 SEC16A PDLIM2 DPYSL3 PARP3 SNX4 LINC01508 TCF12 QNG1 PKN3
ENSG00000225031 ACTA1 HMGB3P22 ENSG00000226819 TUBB3 AC008738.1 HRH1 LINC00838 ZNF397 SEL1L2 AC108125.1 IRX1 SNORD89 LOC124900378 ATF7IP ENSG00000251015 PLXDC1 S100A16 MASTL HEATR5A-DT TICAM1 ENSG00000224677 ENSG00000253196 FLT3LG FANK1
H3C11 AL449266.1 EZR LOC112268173 TERF1 LINC01970 NCKIPSD LMX1B-DT LOC102723305 ENSG00000275834 SNORA80D ENSG00000259784 PAK3 PXDC1 COL4A2 RIOK1 ENSG00000215154 STXBP1 PPP1R2 CCDC194 LMF1 CHD1L ENSG00000254670 LOC115308161 GAPLINC
MMD ATAD2 ENSG00000233456 KPNA3 ENSG00000278897 SELENOI TMEM220-AS1 HIRA TP73 AP002802.1 MTCO3P15 RAB11FIP2 ZNF813 AC104640.1 KEAP1 CENATAC RNASEK-C17orf49 MIR3913-1 PCM1 SLC25A43 LINC01802 COL25A1 ADAMTS19 SNORD118 SRA1
HNRNPDL AL136295.7 CLCN3 MIR4671 SLC20A2 ENSG00000267642 FBXL8 HNMT FBH1 ADAM9 AC120024.1 ST13 AC009229.3 AC064802.1 PARN TIMP1 IZUMO1 CACNG8 PIK3R2 SLC2A14 ENSG00000227486 ENSG00000228918 NFATC3 SLC41A1 ENSG00000235050
RNA5SP288 CCNP LTBR NDUFA10 ENSG00000266251 PPP1R35 MT-TY TTC38 CKS1B DEXI ENSG00000180385 DHX58 NR3C2 PXN YWHAZ GOLIM4 DPYSL5 TBX4 ENSG00000231251 AC104664.1 MIMT1 AL109930.1 AC079584.2 ABHD10 DEFB129
RIMOC1 WASL-DT PRKRA KSR2 TTC7B-AS1 ERCC6L2-AS1 TMEM127 PHF19 ENSG00000233081 EEA1 SLC22A5 AC012531.1 GMDS LOC105370103 SCAF8 RPL35P10 NEMP1 ENSG00000223624 LINC02168 CEROX1 ENSG00000277013 WWC1 AL109945.1 SLC6A5 PTAR1
BAIAP3 KCNA1 QTRT1 ENSG00000249286 MED26 CHFR ENSG00000231170 RABGAP1L-DT RN7SL521P RNVU1-34 LINC02232 PARK7 GBE1 ZNF394 RBMXL1 GPR183 PHF21A UBOX5 MNMIP1 PPCDC AL360270.1 DPY19L2 AC034206.1 SNX19 SEPTIN12
MAN1A2 CRNKL1 MIR2052 EEF2 MPV17L ZNF235 ADCK5 BBS7-DT STOX2 MSX2 ENSG00000246560 LIG1 ACO2 GOT1 CITED4 KPNA2 ENSG00000253445 ENSG00000267280 SAMTOR CTBP1 SNORD45C PLCG1-AS1 PIGW AIF1L STX18-IT1
FOXC2 WASHC5-AS1 AC117498.1 ENSG00000276507 ZNF581 FAM162A RIOK3 ENSG00000231728 EP400P1 ENSG00000257408 AP003064.1 WBP4 ENSG00000236409 ZNF839 TMEM204 RAB35-AS1 DGKA TPRX1 SLC25A15 PPA1 RFX5 RN7SL3 AC005329.2 ACVR1B CIRSR
ZNF18 TMEM170B ARAP3 PUM2 TMEM114 ENSG00000144455 COL10A1 NECAP2 TRIM71 OR5BA1P MYL11 AL353708.3 ENSG00000271671 RPL10P8 KLHL41 GXYLT1 TTC39A MTND2P30 SACK1G AC005244.2 ABHD14B RNU4-58P PIK3CD-AS2 LOC124905258 LNPK
ENSG00000274342 FBLN2 RNU4ATAC MMP19 PITPNM3 DSTN ARHGEF18 LINC01673 LOC124904535 STK33 ENSG00000253670 ENSG00000228036 ENSG00000278922 TFPI2 PRKD3 TAS2R62P DSG1-AS1 CDK1 SLC25A21 MIR3153 AL353801.3 LOC100422671 AC018358.1 HEATR5A KCTD7
AC004943.1 RNU6-798P LOC105379109 AC008154.1 TXLNG BTK ADAT3 LINC02633 COA8 SMAD3 AL078645.1 LOC100286946 UGGT1 NUDT9 AC113192.1 ZNF521 FAM149B1 IPPK NFAT5 PCED1A ENSG00000232646 TRABD-AS1 ZC3H10 AC051619.4 ENSG00000279407
ERMP1 MPV17 CARD9 MAP4K5 C6orf52 ENSG00000234617 AC010336.3 EGLN3 ZNF267 CYP3A7-CYP3A51P CD83 NENFP1 PSMF1 RN7SL752P ENSG00000251427 VAV2 RNU7-88P MIR4495 LGALS3 ENSG00000226944 H3C8 SPIC PRPSAP2 ITGA2-AS1 AL391069.3
CHRNA6 ENSG00000225511 PYURF IGHV2-5 CBY1 STIM2-AS1 ZNF143 AC091153.2 RNU1-98P LOC105375589 ENSG00000219565 SKIDA1 TRIM7 ATRAID BIN2P2 YEATS2 SNORA78 SLC9A7P1 FRMD4B ABCE1 DNAAF9 CPEB2 PRMT7 IMMT RN7SL254P
ENSG00000263604 ENSG00000279785 GRK3 ZFP69 AC005703.4 AC018926.3 GDPD2 RAB23 RPL7AP82 AC003986.1 MIF FLJ13224 ENSG00000256966 IFT74 PHGDH SNORD84 AC112176.1 HERPUD1 MEIOC TSPAN19 ZNF212 REPIN1 LTN1 AC004832.5 AC126178.1
MAN2A2 AZIN1 TMEM8B UTP4 PAQR5 ENSG00000235717 ARF1 TYW3 HEXA METTL13 PADI1 SLC25A29 THNSL2 ENSG00000272647 ENSG00000260877 ENSG00000233836 AP001266.1 NUBP1 ADTRP SLC26A4 JMJD6 ZNF692-DT TCF25 SNORD20 RN7SL58P
LINC01142 RN7SL824P BMI1 ZMYND8 MAP2K5-DT GHITM KPTN LRATD1 THUMPD3 H2AC7 SPTAN1 MAK MGAT4A AMIGO3 STEAP2 MFF-DT NCOA3 KIAA1549 LINC01680 PADI4 ENSG00000235240 ENSG00000267333 TLK2 POP5 CLIC1
TRAF5 LDB2 LIG3 TUSC1 RPL36AP11 ATP6V1G1 ENSG00000271741 CCDC8 NEK8 ENSG00000224807 SH3BP5 ENSG00000272319 TBC1D8 RN7SL837P ZNF547 TRBV8-1 IMMTP1 DDX11 ULK4 MBD5 ALPK1 DHX37 ENSG00000276784 RUVBL2 COQ7
RBFADN AC012306.2 TMSB4XP4 PYROXD1 ENSG00000267477 ENSG00000185834 RN7SL847P CALM1 LRRCC1 ENSG00000197445 RNU5E-1 C12orf75 RNU1-5P SLK SNX30 ISCA1 TRAPPC2B DYRK4 UBQLN2 SLC4A2 SNRPCP11 FAM50A ENSG00000279609 NDUFA7 AC126773.6
CLEC6A BAG3 MYOT CCNB3 ETFDH AP000892.1 UBE2CP2 ENSG00000223920 TGFA HNRNPA1L2 ACACB TMED8 INTS10 KGD4 IDH3A FBXO15 ATP8B1-AS1 AC079305.3 GPALPP1 CEP192 PTCD2 SERTM1 PRKG1 STRC LINC00242
GSE1 QPRT NDUFB10 AL592430.2 ANXA2R TRAJ42 LCNL1 ENSG00000152926 SLC35F3 RNASEH2A ENSG00000229101 ENSG00000170919 ENSG00000226664 KRAS DCAF8 EPS8 ENSG00000283310 MIR625 LYRM4 TRIM55 ENSG00000253919 AC084781.2 RPL13AP17 PTPRR NSMCE4A
RCOR2 MIR4458HG KYAT1 ENSG00000251715 TMEM72-AS1 ATE1 ENSG00000267507 COMMD3 AL359880.1 NASP FAM135A CABP1 GINS2 SAP18 LSM11 LACTB C9orf163 RAX ENSG00000235857 SSTR2 BTNL12P AC114814.1 ENSG00000279713 GNG11 CEBPA
AL137246.2 CDK11B P2RY14 AC067750.1 LINC-PINT PCGF6 TFEB FASTK PTPRG L29074.1 ANKHD1 TMEM178A AC245128.3 HRG FBXO31 PTPDC1 MIR325HG RGS3 UNC119B GOLT1A SNORD14B ETFRF1 NBN ENSG00000268186 AL133387.2
TGM4 ZNF615 NAA40 KBTBD8 SPPL3 GCM1 KRT18P2 PSMC1P12 H1-10 PRRC2B DTNA ERI3 DCAF12 SRSF3 ZDHHC8BP ENSG00000237629 ENSG00000256566 AC091027.2 MSH4 TNIP1 KIAA0319L CHD8 SLC49A4 RIPOR1 NFYC
ENSG00000251107 AC012322.1 LOC101926907 MAP7 RPS6 RNU7-137P OOEP MTCH1 AC104116.1 RSBN1 ENSG00000258691 TMEM26 ENSG00000258846 HTD2 BLK CD6 PRKAG3 RPS2P32 AL138762.1 KIRREL1 LMTK3 RTN4RL2 AC096644.3 ZNF326 LINC01273
CNGA4 MOV10L1 SPAG16 MTUS1 MYO19 ANKRD53 ENSG00000276116 BCAP29 ENSG00000240435 RNU6-1103P AC084346.1 ENSG00000235151 FABP6 LOC124906892 RPGRIP1L CUTC ATR SEC22C USO1 TGFB1 MIR508 ENSG00000229140 MRPS9-AS2 MTX1 TRDD3
PRSS36 STN1 ENSG00000272269 MIR3925 ENSG00000225212 RPUSD2 ENSG00000259405 PIK3R5 ZNF215 PRDM15 CROT CAMK2N1 ANKMY1 FNTB AP001208.1 CIART AC128687.2 THAP9 RHOF RYR1 AL137802.2 CCDC51 ZNF433-AS1 RNU6-781P AC022613.2
EMG1-1 SERTAD2 MEG3 FAM20B RNU2-37P AP000879.2 PIP4P1 RNF111 AC007218.1 NKPD1 ZNF721 TSHZ1 SDHAF4 MB ZNF281 TMEM160 ENSG00000234705 CMC1 NNMT RNU6-919P AC019131.1 MUC13 PSMD2 ZGRF1 ENSG00000259060
FOXD3 MIR542 AC106028.5 PVR SPSB1 RNA5SP433 ENSG00000279613 CREB3L4 ENSG00000276940 GSTZ1 NOC3L MANEAL ADRA2A DNAJC13 SIRAL2 ATN1 SFTA2 LOC112268270 LRRC52 RP9 ENSG00000250432 ALDH6A1 PTCHD1 ZSCAN30 IBA57
VPS54 SDCBP RNU2-63P SPATA6 RNF14P3 PRRT3-AS1 TGFB2 FSD1 AL136172.1 TBX18-AS1 NUDC ENSG00000270822 ELOVL1 TMOD2 MTND2P14 KRT6A NPM1P48 KCNJ12 ENSG00000272724 ENSG00000255776 SLC18A2 ENSG00000235775 ENSG00000213888 PHKA2 RN7SL546P
ENSG00000215864 ENSG00000269139 RETREG1 ENSG00000244627 ENSG00000267112 ENSG00000269540 ENSG00000273340 PPT1 AC116351.2 ENSG00000251549 TUSC3 SLC60A2 TACC2 SPOP DUTP3 ZNF316 NAB2 LAMB3 GIN1 AC008581.1 GRM8 LINC01139 FSBP ENSG00000238250 RXYLT1-AS1
METTL24 CSPG5 PRR14 ATG4B TRIM34 IQSEC2 LOC105372295 GPR141BP AL136982.7 BIVM LINC00689 STUM HINT3 ASB14 CERS1 ENSG00000231622 ENSG00000264148 IQCN CYP2R1 RALGDS ENSG00000249116 LOC124906381 AL590483.2 SSNA1 SCRIB
DPAGT1 MVK SLC1A3 GSTM2 SSR4 SGPP1 LINC00210 LSM2 QRICH1 ARHGEF17-AS1 ZFY GLT8D1 ITGB8 GGA1 ENSG00000253981 NKAIN2 CADPS2 GPHA2 RPL17P32 VPS11 MEGF11 HEXA-AS1 RNU6-664P NRG2 FBXO34-AS1
CCN6 TEX56P ENSG00000236156 AC009951.5 PLEKHG2 MIR142HG ENSG00000279742 CLEC1B SV2A PTCH1 ZNF334 EPHA1 MSRB3 OR1K1 ENSG00000214455 AL390860.1 ACKR3 CLDN4 TMA16 TK2 CFAP65 IQGAP1 ARHGEF7 PHLDA2 C5orf15
AL354893.2 TEPSIN MGP ENSG00000279521 UNC13A MYNN NPR1 RNVU1-28 CLK3 TRAF3 ZNF621 CYP2F1 FGD5P1 CDCA2 TLK2P2 CEP78 LOC112268411 ZFX-AS1 ENSG00000235008 ENSG00000259923 CARHSP1-DT ENSG00000258072 ENSG00000279223 APOO ENSG00000250644
LINC00540 NLRP2 LAMA2 SETMAR CDH4 AC008443.3 ENSG00000256708 LINC00351 MPDU1-AS1 TMEM47 MBLAC2 LCT-AS1 Z98884.1 LOC100419700 RNU6-91P PLCZ1 ENSG00000229083 H4C3 LOC388282 RNF115 ZNF689 CALY OXGR1 KRCC1 RNU6-9
MALL SETD1B RNF181 DFFB ENSG00000267265 ENSG00000242686 RPL9 FAM110C CFAP119 TTC21B ABI1 TRAV40 CILK1 AC024909.1 ENSG00000278874 RPS18 PDXP CEP120 SKIL MT-TH LINC02614 AC121757.1 BSN ACSL6-AS1 RANBP10
AC068880.2 ENSG00000278941 LOC124908064 ENSG00000238110 MFSD1 LINC02613 FSTL5 RBM3 HSPA8 DDX10 NID1 KMT2A RASSF7 STAB2 NENFP3 L3MBTL2 PIGU ENSG00000213297 NUDCD1 SLIT2 HACE1 AP001267.2 CRTAC1 PAM CDCA8
RNF13 PXYLP1 HECTD4 ENSG00000267764 BCL2L13 ENSG00000255091 ZNF436 UNG USP22 LINC01391 PIPOX GRB7 TMEM200C GTF3C2-AS2 ENSG00000231923 CRIM1 UBE2Q2P13 GPD1L AHCY DOP1B ENSG00000249494 NF1 BAG1 MYL5 SETD4
ENSG00000261242 MAP6D1 NAGPA-AS1 ENSG00000273049 STRA6 ACP1 SECISBP2 GS1-24F4.2 GPANK1 HTR3A MIR3160-2 CCDC142 RNU6-1084P TLE5 ENSG00000275980 HLTF-AS1 BTBD2 ENSG00000263627 LOC107985432 BRCA2 DDX56 TMEM250 COPS8-DT RBM4 STT3B
AL157400.5 ENSG00000250692 ABHD16A CSE1L ENSG00000186369 ENSG00000249244 MARCKS GLYATL1 MIR1286 KCTD11 AMDHD1 AC018761.3 DHCR7-DT WFS1 FBXO45 PKD2 H2BC15 SEMA7A AC025566.1 SUMO2 SUB1 DPYD-AS2 PACRGL ERCC1 CLSTN2
ZSWIM8 ENSG00000234782 ENSG00000276690 ROPN1L NIT1 HSPBAP1 DGKZ CENPW ENSG00000259603 ZIC2 ATP6V1G1P2 INO80B KIF6 HM13-AS1 ZBTB20-AS5 LOC646870 PECR SNCG PWWP2A OR13A1 ENSG00000215311 GPR139 ENSG00000270316 NAGK MIB1
AL391095.1 RN7SL163P MT-ATP6 TXN ENSG00000236751 RPS8P4 SLC3A2 WAC OSR2 KAT5 SNHG16 NDST1 PYGO2 AC096577.1 ENSG00000251775 RN7SL846P SPIN2A BBLN LOC124904890 OSCP1 FAM3B FOXO6-AS1 GPX4 BRIX1 LOC124901168
AC008083.3 COA6-AS1 ADM SETD5 ENSG00000272297 ATP5ME MIB2 TRMT13 ENSG00000263934 ZMYND10 CHGB SLC6A17-AS1 SNX30-DT ENSG00000213946 ENSG00000257052 ENSG00000258655 SLC25A16 OGFR-AS1 C21orf58 TIAM1-AS1 RPS27 ENSG00000255606 ZFYVE28 CDH2 KALRN
PELI2 ENSG00000234421 HNRNPH2 GUSBP1 PRPF8 AC008667.1 PATL2 ENSG00000250350 ENSG00000262670 RAP1GDS1 DAP3 MCM2 ENSG00000231584 DYNLL1P6 GINS4 ENSG00000280717 ENSG00000259380 RASGRP2 LAS1L ENSG00000173867 CLDN2 TJP2 AC024084.1 TFDP1 EEF1AKMT3
AP1S1 ZBBX ASB16-AS1 TLX1 KCNMA1 CLYBL NEUROG1 RN7SKP209 H3P41 MIR6080 KCNA6 VTRNA1-3 ENSG00000270889 RN7SL804P MSC-AS1 ZSCAN2 AL352977.2 SMAD4 ENSG00000233937 CCT6B RNASEH2B GABRA5 LOC107985792 GAS2L1 S100A2
NEXN ENSG00000254699 POU6F2 INSIG1-DT AC069209.1 DGAT2 MIS12 CRAT PURG AARS2 ZCWPW1 RPL32P27 CD99P1 CNIH4 AC079031.2 MCOLN1 LINC00301 EPIC1 RPL6P16 LSR ENSG00000248503 CA1 IPO5 HVCN1 EPN3
TIMM9 RNA5SP284 UBA2 TYMS NNT CYTH2 CREM CGREF1 ENSG00000253111 MEX3C NR0B2 ENSG00000259084 PCTP TMA7 RBMX2 LACTB2-AS1 ENSG00000234709 PSME4 LINC02241 USP42 SLC20A1 ZNF10 H2BC16P RPL5P7 BDKRB1
ENSG00000223353 ENSG00000213539 SRCIN1 HMHB1 PRAF2 AP003476.1 HS3ST4 ENSG00000261130 PKIA-AS1 KRI1 AMPH PEAR1 MIR548AD RPGR ENSG00000225386 DPP9-AS1 NTMT1 AC131971.1 LINC02507 CHML IMP4 KRTCAP2 ARPC5 ENSG00000231294 NEMP2
CFAP43 BEX2 HLF ENSG00000232925 LINC02366 RNU6-917P PAOX PML TPM4 PPP4R4 MIR3193 FASN ANKRD33B ARHGEF2 MARCHF1 SLC30A1 GNS RNU6-1124P PRICKLE1 FRG2KP AC091271.1 LINC02535 TBX15 LOC124900473 SIM1
AL591742.2 WDFY2 SEMA3G BAHCC1 ENSG00000280046 AC090826.2 ARFGAP2 RIPK1 EVC AC087190.1 ARHGAP44 CTIF ASAP3 ATP2B1 GASK1A EGILA CTCF ENSG00000245526 SAYSD1 NAXD KCNK3 EPB41L3 RNU4-52P SOX1-OT AL096828.3
ENSG00000237637 PPP1R16B AC087521.3 RN7SKP179 LINC01363 CASC11 NCBP1 HSPG2 ENSG00000235060 MIR618 AL360091.3 HS3ST3A1 CDC6 RNU7-34P NTM AKNA ENSG00000236894 SMPD3 RAB4B TP53TG1 APBA3 ANKRD40 FYB2 PEX19 TBCEL
WDR89 HSPA6 ENSG00000273341 RAC2 MINDY2 AC092807.2 ARSJ AL591845.1 ICAM1 AL355483.2 C1RL-AS1 DLK1 ENSG00000236107 ANKIB1 CIDEA HECTD1 SIAH1 ENSG00000260159 AC106028.2 ENSG00000277427 LOC100419784 LINC01932 RPN2 ENSG00000272967 TRBC2
PRKAG1 CFAP206 ENSG00000254481 HNRNPR LOC93429 MCIDAS RBAK AC007001.1 RNF141 MIR6842 GIMAP4 RNU5E-4P ZNF493 TMEM97P1 OXR1 GTF2IP12 ZC3H13 RPL10AP1 NUDT19 GPHRB ENSG00000230525 SCN5A ADCY6-DT PLEKHG7 ENSG00000236341
OLFML3 ENSG00000242411 SNORD55 AL020997.2 LOC100420532 LINC02961 SEC23A-AS1 ENSG00000260874 LINC01436 AL158211.4 MGAT1 FFAR1 AC013652.2 AXDND1 SNORA26 ASB10 ENSG00000279593 ENSG00000227710 STARD3 LARGE2 SLITRK1 ZNF350 LYLDT1 MRNIP CYP3A7
MEF2A METAP2 PHLDA1 ENSG00000196564 ANKLE2 IL27 GDPD1 DLGAP2 ANXA5 RPL23AP79 ENSG00000250979 COL9A3 SLC11A2 AC015813.4 ENSG00000257622 ENSG00000271500 SIX3 SPATA12 LOC101926948 DGCR11 GNA15 OR2M2 LILRA1 AC135178.6 AC078777.1
ENSG00000273432 IL15 CLDN14-AS1 LINC01191 H3P43 NT5C CFAP95-DT LINC03234 C1orf52 PAXIP1-DT LOC124901051 EPCAM SDE2 RNU6-925P NT5C1B KCNIP1 AL355075.4 AC020922.4 TRIM62 MTATP6P8 DYNLL2 MRPL37 ENSG00000226268 Metazoa_SRP PJA1
LINC02587 ENSG00000224854 ENSG00000255174 RPL34-DT RHOBTB2 MIR4527HG SH3RF2 DGKE CIMIP5 AC099524.1 DGKB FUT2 FRYL RADIL ENSG00000261326 MIR4323 CCDC47 ITPR1 MOGAT1 HSP90B1 NUP133 CRY2 C1orf122 CLPSL1 SUSD2
C1D AL512506.1 AC106712.1 H4C6 BCL6B FUCA2 ENSG00000236807 CALD1 NDUFS1 GDI1 MIR7155 ARHGEF3-AS1 PMAIP1 ENSG00000267432 KCNMB3 EP300 ENSG00000266969 PEDS1 RXYLT1 ENSG00000232142 RNU6-849P ENSG00000277599 AC121154.1 ENSG00000280417 LINC01278
DTL LOC100506869 MT-ND4L ENSG00000251396 PPP1R3D TMEM176A FSHR CPB2-AS1 RPS21 ENSG00000264443 CSNK1E AL451007.2 ENSG00000214788 PPFIBP1 RN7SL713P AL160290.1 SLAMF1 ZNF431 ERBB4 GPR180 SCN4B ENSG00000280152 ENSG00000259577 PSMC4 SZT2
CNBD2 H3-3B INO80B-WBP1 LRRC41 LINC02096 CORO2B ENSG00000267699 C1QTNF2 PKN2 PIM1 THTPA EIF2A NIT2 CEP83-DT ENSG00000214820 ENSG00000260103 IRX3 PTH2R EXT1 PRORSD1P SYT10 ENSG00000278939 ZNF169 CNIH3 PARD6B
LOC105371773 ZNF573 ENSG00000120341 SERPINB2 ERV3-1 FAM204A SIT1 ENSG00000279573 ZBTB11-AS1 ITGB3BP ENSG00000258881 USP11 DYSF CDK8 FCGR2A PDE4A TMEM98 MIR7515 ENSG00000229204 RPS27L CDC25B DYM QRFP ENSG00000231160 CEP295
PCP4 UBE3C UQCC5 ZNF195 CHKB-DT SLC16A13 MINK1 GDF7 CELP MIR548G MYB AC025437.2 CTBS IL1RAP NRG4 GORASP2 ENSG00000259121 ANKH ZER1 ENSG00000279306 LOC105372710 LOC107985020 ENSG00000235084 PCDH18 ENSG00000272135
